# xenobiotic detoxification by transmembrane export across the plasma membrane

Organism: Sus scrofa
Source: Gene Ontology annotations
Aspect: biological process
Evidence codes: IBA biological aspect of ancestor; IEA electronic annotation

A process that reduces or removes the toxicity of a xenobiotic by exporting it outside the cell.

Genes annotated directly (1):
- SLC67A1 (solute carrier family 67 member 1): involved in, IBA; IEA

Genes annotated directly: involved in, IEA (4):
LOC102157639, RALBP1, SLC17A3, SLC47A2

Identifier: GO:1990961
Parent terms: is a xenobiotic export from cell; is a export across plasma membrane; part of detoxification
